Organism: Homo sapiens
Source: ChEA3, ENCODE ChIP-seq library
Content: genes bound by the factor in one ENCODE ChIP-seq experiment

Putative targets (1923):
AAAS, AACS, AAGAB, AAK1, AAMP, AARS1, ABCA1, ABCA11P, ABCA15P, ABCA7, ABCB8, ABCB9, ABHD10, ABHD17B, ABHD2, ABHD8, ABT1, ACAA1, ACAA2, ACADSB, ACAP2, ACOT8, ACOX1, ACTL6A, ACTN1,
ACTR1A, ACTR2, ACTR3, ACYP1, ADAD2, ADAMTS1, ADAMTS4, ADAT1, ADO, ADORA2B, ADORA3, ADRM1, AFF4, AFG2B, AFMID, AGFG2, AGPAT1, AGPAT4, AGPAT4-IT1, AIFM1, AIMP2, AJUBA, AK2, AKAP13, AKAP5,
AKAP8, AKAP8L, AKR1E2, AKTIP, ALDH3A2, ALG10, ALG12, ALKBH5, ALKBH6, ALS2, AMACR, AMD1, AMDHD2, AMER1, AMOTL1, ANAPC13, ANK2, ANKMY1, ANKRD1, ANKRD13A, ANKRD16, ANKRD27, ANKRD39, ANKRD46, ANKRD50,
ANKRD54, ANKS3, ANKZF1, ANO10, ANO8, ANP32A, ANP32E, AP1G1, AP2M1, AP3M2, AP4B1, AP5Z1, APBB3, APEH, APOM, APOOL, APPL1, ARAF, ARF6, ARFGAP2, ARHGAP18, ARHGAP19, ARHGAP19-SLIT1, ARHGAP33, ARHGDIB,
ARHGEF18, ARID4B, ARL15, ARL16, ARL6IP1, ARL6IP5, ARL6IP6, ARL8B, ARMCX1, ARMCX5, ARMCX5-GPRASP2, ARNT, ARSJ, ARVCF, ASF1A, ASPH, ASPM, ATAD2, ATF6, ATF6B, ATF7, ATG16L1, ATG2A, ATG4A, ATG9A,
ATP1A3, ATP5F1B, ATP5F1E, ATP5IF1, ATP5PD, ATP6AP1, ATP6AP2, ATP6V0A2, ATP6V0E1, ATP6V1G2, ATPAF2, ATR, ATXN10, ATXN2, AVPI1, B9D2, BABAM1, BAG2, BAIAP2, BAMBI, BAX, BAZ1B, BBIP1, BBS10, BBS12,
BBX, BCAS3, BCDIN3D, BCL6, BCL9, BCS1L, BDKRB2, BEND6, BEX1, BEX3, BFAR, BFSP1, BICDL3P, BIRC6, BLOC1S3, BLVRB, BMF, BOD1L1, BPGM, BRIP1, BRMS1L, BRWD1, BSCL2, BSDC1, BTD,
BTG1, BUB3, BZW1, BZW2, CACNA2D1, CACYBP, CALM1, CALM2, CALR, CALU, CAMTA1, CANX, CAP2, CAPNS1, CAPSL, CAPZA2, CASP2, CASP3, CAST, CASTOR1, CASTOR3P, CASZ1, CAT, CAVIN1, CAVIN2,
CBX5, CBX8, CCAR2, CCDC12, CCDC121, CCDC137, CCDC159, CCDC183, CCDC24, CCDC28B, CCDC51, CCDC61, CCDC77, CCDC80, CCDC82, CCDC85C, CCDC86, CCDC88A, CCDC89, CCL7, CCM2, CCNB2, CCNC, CCND1, CCNG1,
CCT3, CCT6A, CD109, CD2BP2, CD320, CD68, CDC14A, CDC23, CDCA2, CDCA4, CDH15, CDH18, CDH2, CDK11A, CDK11B, CDK16, CDK4, CDK5R2, CDK5RAP3, CDKN1B, CDKN3, CDNF, CDR2, CDV3, CEBPG,
CENPA, CENPU, CEP131, CEP152, CEP164, CEP20, CEP295, CEP350, CEP63, CEP89, CERS6, CETN4P, CFAP184, CFL1, CFLAR-AS1, CGRRF1, CHAC1, CHCHD2, CHCHD3, CHCHD5, CHCHD7, CHD2, CHD6, CHD8, CHFR,
CHPF, CHPF2, CHSY1, CHTF18, CIP2A, CIRSR, CISD1, CIT, CLCF1, CLCN3, CLCN6, CLIC4, CLN8, CLSTN3, CLUHP3, CNDP2, CNIH1, CNN3, CNNM2, CNP, CNTN1, CNTROB, COA5, COG3, COL5A1,
COMMD1, COPA, COPE, COPG2, COPS2, COPS4, COPS7A, COPZ1, COQ6, COQ7, CORO1A, COX10, COX20, COX5A, COX6B1, COX8A, CPA4, CPSF4, CREB1, CREB3, CREB3L2, CREB3L3, CREBL2, CRELD2, CRLF3,
CROT, CRY2, CS, CSF2, CSRNP3, CTF1, CTIF, CTNNA1, CTNNB1, CTNS, CTR9, CTTNBP2NL, CUL2, CXCL8, CYB561A3, CYB5A, CYB5B, CYB5R5, CYC1, CYCS, CYLD, CYP51A1, CYTH2, DAB2, DACH2,
DBF4, DBNL, DCAF1, DCAF11, DCAF4, DCAF5, DCAF7, DCBLD2, DCLK2, DCTN3, DCUN1D4, DCXR, DDA1, DDAH1, DDIT3, DDO, DDX39A, DDX41, DDX49, DDX59, DECR2, DEDD, DENND2C, DENND4A, DEPDC4,
DERL1, DGAT1, DGCR8, DGKE, DHCR7, DHRS7B, DHTKD1, DIAPH3, DICER1, DICER1-AS1, DKK1, DLGAP1-AS1, DLGAP5, DLL4, DMWD, DNAI3, DNAI7, DNAJA1, DNAJB14, DNAJB2, DNAJB4, DNAJB5, DNAJC1, DNAJC11, DNAJC13,
DNAJC14, DNAJC25, DNAJC25-GNG10, DNAJC9, DNAL4, DOCK4, DOCK7, DOLPP1, DONSON, DPF3, DPH7, DPP9, DPY19L3, DPY19L4, DPY30, DPYD, DRAP1, DRC10, DRC12, DRC3, DROSHA, DST, DSTYK, DTWD1, DUSP1,
DUSP10, DUSP4, DUSP5, DVL2, DYNC1H1, DYNC2I1, DYNLRB1, DZIP1L, E2F3, E4F1, EARS2, EDA, EDC4, EEA1, EEF1AKMT1, EEF1G, EFCAB11, EFCAB14, EGLN2, EGLN3, EHBP1L1, EHD3, EHD4, EIF2A, EIF2AK4,
EIF2B2, EIF2B3, EIF2B4, EIF3D, EIF4A2, EIF4E1B, EIF4EBP3, EIF4G2, EIF5, ELAC2, ELL, ELMO2, ELMOD3, ELOVL6, EMC9, EMILIN1, EMP1, ENO1-AS1, ENOPH1, ENPP5, ENSA, ENTPD4, ENTPD7, EPB41, EPB41L5,
EPHA4, EPHA7, EPHB3, EPM2AIP1, EPN1, ERAP1, ERCC1, ERCC2, ERCC5, ERF, ERI2, ERI3, ERICH1, ERN1, ERV3-1, ERVK13-1, ESPL1, ETFRF1, ETV5, EVI2A, EXOSC6, EXT1, F10, F2R, FADS2,
FAHD1, FAM117A, FAM120AOS, FAM131A, FAM135A, FAM156A, FAM3C, FAM50A, FAM76A, FAN1, FANCF, FAP, FAR1, FASTK, FBN1, FBXL6, FBXL7, FBXO24, FBXO31, FBXO48, FBXW9, FCHO1, FDPS, FDX2, FEM1C,
FH, FHIT, FIBP, FICD, FIGN, FKBP3, FKBP8, FKBPL, FLAD1, FMNL3, FMO3, FNBP4, FNDC3B, FOS, FOSB, FOSL1, FOXJ1, FOXK2, FOXO1, FPGS, FRG1, FRMD5, FRMD6-AS1, FRYL, FSIP1,
FSTL5, FUS, FYN, FZD4, GABPB1, GABPB2, GADD45A, GADD45B, GALE, GALK2, GALM, GALNT18, GANAB, GAS2L3, GATAD2A, GBA1, GBF1, GBP2, GDAP1, GDI2, GEMIN8P4, GFM1, GFPT1, GGA1, GGA2,
GGCT, GGPS1, GIN1, GIPC1, GK, GLCCI1, GLCE, GLIPR1L2, GLRA3, GLRX5, GLS, GLS2, GMNC, GNA11, GNA12, GNAS-AS1, GNB2, GNG13, GNL3L, GOLGB1, GOLPH3L, GOT1, GPAA1, GPBP1, GPCPD1,
GPR108, GPR153, GPR180, GPR39, GPS2, GPSM2, GRAMD2A, GRPEL1, GRWD1, GSTCD, GSTT1, GTF2A2, GTPBP3, GUCY1B1, GUK1, H1-2, H1-5, H2AC15, H2AC20, H2AC6, H2AJ, H2AX, H2AZ2, H2BC15, H2BC21,
H2BC4, H3-3B, H3C2, H3C6, H4C13, H4C3, H4C4, H4C5, H4C8, HACL1, HAGH, HAND2, HAUS8, HAX1, HBEGF, HCCS, HCG25, HDAC11, HDHD2, HELZ, HEMK1, HERC3, HERPUD1, HES1, HES4,
HEY1, HGS, HIBADH, HIF1A, HIF3A, HINFP, HIRIP3, HLTF, HMBOX1, HMG20A, HMGA1, HMGA2, HMGCL, HMGCS1, HMGN3, HNRNPA2B1, HNRNPAB, HNRNPC, HNRNPH3, HNRNPLL, HNRNPUL1, HNRNPUL2, HNRNPUL2-BSCL2, HOOK1, HOXC9,
HOXD8, HPCAL4, HRAS, HRH1, HSCB, HSD17B12, HSDL2, HSF2, HSPA13, HSPA14, HSPA2, HSPA5, HSPBP1, HTR1D, HTT-AS, HYCC1, HYKK, IARS1, IBTK, ICE2, ID3, IDI1, IER3, IER5, IER5L,
IFI6, IFITM3, IFT27, IGSF9, IGSF9B, IKBKG, IKZF5, IL10RA, IL11RA, IL21R, IL4I1, IL6ST, ILK, ILKAP, INAFM1, INCENP, ING4, INHBA, INHBE, INO80C, INSIG2, INTS12, INTS4, INTS5, INTS6,
INTS9, IP6K1, IPO13, IPO4, IPO9, IPPK, IQCH, IRF2BPL, IRF7, IRF9, IRX3, ISCA1, ISG20, ISOC2, IST1, ITFG1, ITFG2, ITGB1, ITGB1BP2, IVD, IVL, JAG2, JAKMIP1, JMJD1C, JMJD7,
JMJD7-PLA2G4B, JPT1, JPT2, JRKL, JUNB, JUP, KANK3, KANSL2, KANSL3, KARS1, KAT8, KATNAL2, KATNB1, KCNQ1OT1, KCTD11, KCTD2, KCTD21, KCTD7, KDELR1, KDM3A, KDM4A, KDM5A, KDM5B, KDM5C, KDM6A,
KHDC4, KHDRBS2, KHK, KIAA0232, KIAA0513, KIAA0586, KIF24, KIF9-AS1, KLC4, KLF10, KLF5, KLF6, KLHDC3, KLHL12, KLHL17, KLHL25, KLHL4, KLLN, KMT5A, KPNB1, KRCC1, KYAT3, LAPTM4A, LATS2, LCA5,
LCMT1, LENG1, LETM2, LGR4, LIG1, LIN37, LINC00028, LINC00114, LINC00161, LINC00472, LIX1L, LLGL1, LMAN2, LMAN2L, LMBR1, LMBR1L, LMNB1, LMO4, LMTK2, LNX2, LPXN, LRATD1, LRCH3, LRCH4, LRIF1,
LRP10, LRRC2, LRRC28, LRRN3, LSM4, LTN1, LTO1, LUM, LY6K, LYPD1, LYPLA2, LYPLAL1, MAB21L1, MACROD2, MAF, MAF1, MAFB, MAGEC1, MALAT1, MAML1, MAML3, MAMLD1, MAN1A1, MAN2A1, MANF,
MAP1B, MAP1LC3B, MAP2K3, MAP3K14, MAPK1, MAPK14, MAPK3, MAPK8IP3, MAPK9, MARCHF2, MARCHF7, MARK3, MAST4, MAU2, MBD1, MBIP, MBNL2, MCEE, MCL1, MCM3, MCM8, MCTS1, MCU, MDC1, MDH1,
MDN1, ME2, MEA1, MEAK7, MECP2, MED19, MED29, MED30, MED8, MEF2A, MEGF9, MEIS1, METTL13, METTL21A, MFAP2, MFAP4, MFN2, MGAT2, MGP, MIDN, MIEF2, MIIP, MIR1208, MIR1538, MIR1539,
MIR155, MIR181A2HG, MIR2277, MIR3175, MIR3613, MIR3928, MIR3936, MIR3973, MIR4289, MIR4470, MIR4530, MIR4651, MIR4657, MIR4674, MIR4757, MIR575, MIR583, MIR639, MIR658, MIR802, MIRLET7A2, MLF2, MLH1, MLLT1, MMD,
MMP10, MMP3, MMS19, MON1B, MORC3, MOSPD1, MOSPD3, MPHOSPH10, MPHOSPH8, MPP1, MPP2, MPV17, MPZL1, MRFAP1L1, MRPL1, MRPL17, MRPL2, MRPL24, MRPL28, MRPL34, MRPL37, MRPL38, MRPL41, MRPS12, MRTFA,
MSANTD4, MSH2, MSH4, MSMO1, MSTO1, MTA2, MTF2, MTFR1, MTFR1L, MTFR2, MTG1, MTHFD1, MTHFD2, MTHFR, MTIF2, MTMR12, MTMR14, MTOR, MTR, MTSS2, MUS81, MXI1, MYC, MYH14, MYLIP,
MYLK-AS1, NACA, NAMPT, NAP1L1, NAP1L2, NAP1L3, NAP1L6P, NAPA, NAPEPLD, NARF, NAT14, NAXD, NBEAL1, NCAM1, NCAM2, NCBP1, NCK1, NCOR1, NCSTN, NDST2, NDUFA11, NDUFA12, NDUFS2, NDUFS8, NEMP1,
NEU1, NEURL2, NF1, NF2, NFAT5, NFATC2IP, NFE2L1, NFIL3, NFKB2, NFKBIL1, NFYB, NGDN, NIBAN2, NIF3L1, NIPAL3, NISCH, NME9, NMT1, NNT, NOLC1, NOP53, NPB, NPHP4, NR2C2AP, NR2F1-AS1,
NR3C2, NRAS, NRBP1, NRDC, NRP2, NRXN2, NSMCE1, NSMCE2, NTAQ1, NUCKS1, NUCLEOLIN, NUDC, NUDT19, NUDT2, NUDT9, NUF2, NUFIP2, NUMB, NUMBL, NUP42, NUP62, NUP98, NUSAP1, NXF1, NXPE3,
NXT1, ODAD4, OGDH, OGFOD2, OGT, OIP5, OIP5-AS1, OLFML3, OLMALINC, OMA1, OPA1, OPTN, ORC2, ORMDL1, ORMDL2, OS9, OSBP, OSBPL2, OSBPL3, OSGIN1, OSMR, OTUB2, OTUD3, OTUD5, OTULINL,
OXR1, P2RX7, P4HB, PACSIN2, PADI2, PAF1, PAFAH1B2, PAFAH2, PAG1, PAK1IP1, PAM, PAN2, PANK2, PAQR8, PAXBP1, PAXBP1-AS1, PC, PCBP2, PCCA, PCDH10, PCDH18, PCDHGC3, PCF11, PCGF3, PCLAF,
PCNT, PCP4L1, PCYOX1L, PCYT1A, PCYT2, PDE6D, PDE7B, PDF, PDGFRA, PDHB, PDIA4, PDIA6, PDLIM5, PDP2, PDPK1, PDS5B, PDZD7, PDZRN3, PEPD, PFKFB4, PFN2, PGAP2, PGBD4, PGD, PGK1,
PGK2, PHF20, PHF20L1, PHF23, PHF5A, PHF6, PHKB, PHKG1, PHLDA1, PHLDA3, PHTF2, PI4K2A, PICALM, PIDD1, PIGM, PIGN, PIH1D1, PIK3R3, PIKFYVE, PIM3, PIN1, PIP4K2B, PIP5K1C, PIR, PITPNA,
PITRM1, PKDCC, PKN2, PKNOX1, PKNOX2, PLAA, PLAT, PLCL1, PLD1, PLEKHA6, PLEKHA8, PLEKHG4, PLEKHH2, PLIN3, PLK1, PLS3, PMAIP1, PMF1, PMF1-BGLAP, PMS2, PMVK, PNKD, PNN, PNPLA6, POC5,
PODXL2, POGZ, POLD1, POLD2, POLD4, POLE, POLG2, POLI, POLM, POLR1D, POLR2A, POLR2L, POLR2M, POLR3A, POLR3K, POLRMT, POR, POU3F4, PPCDC, PPFIBP1, PPIL3, PPM1K, PPOX, PPP1CC, PPP1R15A,
PPP1R15B, PPP2R1A, PPP2R5E, PPP3CB, PQBP1, PRADC1, PRAF2, PRC1, PRCC, PRDM9, PRECSIT, PRICKLE2, PRIMPOL, PRKAB2, PRKACA, PRKAG1, PRMT1, PRPF8, PRR13, PRRT4, PSAP, PSKH1, PSMA3-AS1, PSMB3, PSMD10,
PSMD4, PSMD8, PSME3IP1, PSPH, PTBP1, PTEN, PTK2B, PTPN13, PTRH1, PWWP2A, PXK, PXMP2, PXMP4, PYGB, PYGO2, QTGAL, RAB11A, RAB11B, RAB1A, RAB36, RAB3A, RAB40B, RAB4B, RAB4B-EGLN2, RAB5B,
RAB5C, RAB6A, RAB8A, RAD17, RAD23A, RAD51AP2, RAD52, RALA, RALB, RALGPS1, RANBP1, RANGRF, RAP1B, RAPH1, RARB, RASAL2, RASSF5, RBL1, RBM14, RBM14-RBM4, RBM23, RBM25, RBM27, RBM39, RBM4,
RBM42, RBMX, RBMXL1, RBSN, RBX1, RCCD1, RELA, RELCH, RETREG3, RETSAT, RFC3, RFT1, RFWD3, RFX2, RGL2, RGMB, RGS2, RGS9BP, RHOB, RHOBTB3, RHOT2, RHPN1, RICTOR, RIGI, RIT1,
RMI2, RND1, RNF114, RNF139, RNF144B, RNF185, RNF19A, RNF34, RNF4, RNFT2, RNU12, RNU4ATAC, RO60, ROGDI, RPL13, RPL18A, RPL22, RPL24, RPL35, RPL35A, RPL36AL, RPL4, RPLP0, RPPH1, RPS11,
RPS15, RPS15A, RPS19BP1, RPS2, RPS26, RPS6KB2, RPS7, RPSA, RPUSD1, RPUSD3, RRAGC, RRBP1, RRM1, RRP36, RRP8, RSBN1, RSPH4A, RSPRY1, RTTN, RUNDC3B, RUSC1, RUVBL1, RWDD4, SALL4, SAP30L,
SAP30L-AS1, SARNP, SARS2, SAXO6, SCAI, SCAMP2, SCAMP3, SCAND2P, SCRN3, SDC2, SDSL, SEC16A, SEC22A, SECISBP2, SECISBP2L, SEL1L, SELENOK, SELENOO, SELENOW, SEMA3A, SEMA4F, SEPHS2, SEPTIN10, SEPTIN11, SEPTIN7,
SEPTIN7P2, SERP1, SERPINE1, SERTAD2, SESN2, SETD7, SETDB1, SF1, SFI1, SFPQ, SFR1, SFRP1, SFXN3, SGCD, SGO2, SGSM1, SH3RF1, SHARPIN, SHC4, SHKBP1, SHPK, SIAH2, SIL1, SIPA1, SIRT4,
SIX6, SKA2, SKIC3, SLC10A3, SLC15A4, SLC1A5, SLC25A10, SLC25A16, SLC25A19, SLC25A40, SLC25A44, SLC25A45, SLC25A51, SLC25A6, SLC26A2, SLC26A6, SLC35A1, SLC35A4, SLC38A9, SLC39A1, SLC39A3, SLC44A1, SLC46A3, SLC52A2, SLC7A11,
SLC9A1, SLC9B1, SLCO3A1, SLFN5, SLIT3, SLITRK6, SLX9, SMAD1, SMAD2, SMAD3, SMAD6, SMARCAD1, SMARCD2, SMOC1, SMPD1, SMTN, SMURF2, SNAPC1, SNAPC5, SNCB, SNHG10, SNHG7, SNHG9, SNRNP25, SNRNP70,
SNRPA, SNRPB, SNRPN, SNW1, SNX11, SNX14, SNX15, SNX17, SNX32, SOCS5, SORT1, SOWAHC, SP1, SP2, SPAG7, SPAG9, SPC24, SPIN4, SPPL2A, SPRED2, SPRY1, SPRYD3, SPSB3, SPTLC2, SPTSSA,
SRBD1, SRF, SRM, SRP19, SRP54, SRSF1, SRSF2, SRSF4, SSBP2, SSBP3, SSH3, SSR3, SSR4, ST3GAL3, ST3GAL5, ST8SIA4, STAMBP, STAMBPL1, STARD13, STARD3NL, STARD5, STARD7, STAT2, STAT3, STIL,
STK11, STK11IP, STK17A, STT3A, STUB1, STX16, STX16-NPEPL1, STX5, STX7, STX8, STYX, SUFU, SUGP1, SUMF2, SUN2, SUOX, SUPT16H, SURF6, SUV39H1, SUV39H2, SVEP1, SWSAP1, SYCE2, SYNCRIP, SYNRG,
SZT2, TADA1, TAF12, TAF13, TAF1B, TAF5L, TAF7, TAGLN3, TAOK2, TAOK3, TARS1, TARS2, TASOR, TBC1D10A, TBC1D12, TBCD, TBCE, TBL1X, TBX2, TCAF1, TCEAL8, TCEANC2, TCERG1, TCF12, TCF7L2,
TCTN1, TDP1, TDRKH, TEAD1, TECR, TEF, TEKT3, TEN1, TEN1-CDK3, TENT5B, TERF2IP, TESK2, TET2, TFE3, TGFBR2, TGS1, THAP1, THAP9, THBS1, THBS2, THBS3, TIMM13, TIMM44, TIMM9, TIMP1,
TINF2, TJAP1, TK1, TLCD2, TLE6, TLN1, TLX2, TLX3, TM4SF1, TM9SF3, TMA7, TMBIM6, TMCC2, TMCO6, TMED2, TMEM102, TMEM108, TMEM126B, TMEM131, TMEM134, TMEM138, TMEM147, TMEM160, TMEM161A, TMEM167A,
TMEM170A, TMEM179B, TMEM198, TMEM198B, TMEM205, TMEM214, TMEM45A, TMEM53, TMEM59, TMEM65, TMEM68, TMEM9, TMEM91, TMSB10, TMT1A, TMTC4, TMX4, TNFRSF10B, TNFRSF19, TOB2, TOM1L2, TOMM40L, TOMM5, TOMM6, TOP3B,
TOR3A, TP53TG1, TPCN1, TPI1, TPM1, TPRA1, TPRG1L, TPRN, TPT1, TRA2B, TRAF2, TRAF4, TRAFD1, TRAPPC1, TRAPPC11, TRIB2, TRIM24, TRIM32, TRIM35, TRIM41, TRIM45, TRIM55, TRIP4, TRMT2A, TRMT6,
TRNP1, TROAP, TRPS1, TSC1, TSC22D4, TSHZ1, TSLP, TSPAN15, TSPYL2, TSPYL4, TSR2, TSTD1, TSTD2, TTBK2, TTC21B, TTLL3, TTLL5, TUBA1A, TUBB2A, TUBGCP6, TULP3, TUSC2, TUT7, TWF1, TXLNA,
TXN2, TXNDC16, TYW1, TYW1B, UACA, UAP1, UBA52, UBALD2, UBASH3B, UBB, UBE2B, UBE2C, UBE2D2, UBE2S, UBFD1, UBQLN2, UBR7, UCHL1, UCKL1, UFL1, UFM1, UFSP1, UGCG, UGDH, ULBP1,
ULBP3, ULK2, UNC50, UPF2, UPRT, URB2, UROD, USE1, USF3, USP14, USP20, USP35, USP36, USP38, USP49, USP5, USPL1, UVRAG, UXT, VBP1, VCF2, VEPH1, VIRMA, VKORC1, VPS11,
VPS13C, VPS28, VPS35, VPS36, VPS53, VSTM2L, VWA5A, WASF3, WASHC3, WASHC5, WASL, WBP1, WBP11, WDFY1, WDFY3-AS2, WDPCP, WDR1, WDR43, WDR44, WDR45, WDR5B, WDR89, WDTC1, WFS1, WNK4,
WNT3, WTAP, WWTR1-AS1, XAB2, XIST, XRCC3, XRCC4, XRN1, YAP1, YARS1, YBX1, YIF1A, YIF1B, YIPF1, YIPF2, YIPF6, YJU2, YJU2B, YPEL1, YPEL2, YPEL5, YWHAQ, ZBED5, ZBTB1, ZBTB11,
ZBTB18, ZBTB3, ZBTB37, ZBTB8B, ZC2HC1A, ZC3H10, ZC3H6, ZC3H7A, ZCCHC3, ZDHHC13, ZDHHC24, ZDHHC4, ZDHHC9, ZFAND5, ZFP36L2, ZFYVE21, ZFYVE26, ZIC1, ZIC3, ZMAT4, ZMIZ1, ZMYM2, ZMYM4, ZMYM5, ZNF100,
ZNF101, ZNF107, ZNF132, ZNF136, ZNF138, ZNF14, ZNF141, ZNF142, ZNF143, ZNF17, ZNF174, ZNF195, ZNF20, ZNF211, ZNF217, ZNF25, ZNF251, ZNF253, ZNF254, ZNF256, ZNF257, ZNF273, ZNF276, ZNF281, ZNF3,
ZNF324B, ZNF326, ZNF335, ZNF343, ZNF384, ZNF410, ZNF414, ZNF416, ZNF417, ZNF429, ZNF43, ZNF430, ZNF431, ZNF433, ZNF44, ZNF440, ZNF441, ZNF442, ZNF443, ZNF474, ZNF486, ZNF490, ZNF491, ZNF492, ZNF493,
ZNF510, ZNF519, ZNF521, ZNF552, ZNF555, ZNF556, ZNF563, ZNF564, ZNF587, ZNF595, ZNF622, ZNF625, ZNF625-ZNF20, ZNF626, ZNF627, ZNF669, ZNF670, ZNF670-ZNF695, ZNF674, ZNF675, ZNF678, ZNF680, ZNF681, ZNF682, ZNF69,
ZNF691, ZNF695, ZNF696, ZNF700, ZNF703, ZNF708, ZNF709, ZNF714, ZNF718, ZNF724, ZNF726, ZNF737, ZNF738, ZNF749, ZNF763, ZNF766, ZNF77, ZNF774, ZNF775, ZNF776, ZNF789, ZNF791, ZNF799, ZNF8, ZNF805,
ZNF814, ZNF823, ZNF826P, ZNF837, ZNF844, ZNF85, ZNF876P, ZNF878, ZNF90, ZNF91, ZNF92, ZNF93, ZRANB3, ZRSR2, ZSCAN20, ZSCAN23, ZSCAN32, ZSWIM1, ZSWIM2, ZSWIM3, ZSWIM4, ZSWIM8, ZWILCH

Experiment (factor, cell type, genome): PBX3 SKNSH HG19
